Organism: Homo sapiens
Source: Harmonizome dataset HMDB Metabolites of Enzymes
Set type: metabolite
Association: protein-metabolite associations by manual literature curation
Measurement: association by literature curation

Genes (120):
PLCZ1 TNS2 DGKE VAV3 GAL3ST1 TRPC3 PCYT1A PLCD1 RASGRP2 LPL PLPP2 PLCD4 UNC13C DGKK PLPP3 PLCE1 SNTG1 UNC13A PRKCD MOGAT2 PLCH2 MYO9B PRKD2 RASSF1 ARHGEF28
PRKCA ROCK1 RASSF5 SGMS2 RACGAP1 CDC42BPB PLCD3 DGKA DGKZ PLCG2 PRKCQ CDC42BPA CDS1 RAF1 DGAT1 MYO9A ROCK2 PRKCH KSR2 VAV1 PGS1 CDC42BPG PLEKHM1 PRKCZ PNPLA4
ARHGEF2 DAGLA MOGAT1 PLCH1 PNLIP DAGLB PLEKHM3 ARHGAP45 CIT RASGRP4 RAPGEF2 LIPE DGKQ PNLIPRP1 CHN2 STAC2 AKAP13 ARAF AWAT1 PLCB3 AGK VAV2 CHPT1 DEF8 RASGRP3
PNPLA2 DGKG PRKCB LIPG PRKD1 PLPP1 PLEKHM1P1 PLCB1 CDS2 DGAT2 TRPC7 PLCB4 PNPLA3 PITPNM1 UNC13B CEL DGKB PRKCE LIPC KSR1 RASGRP1 ARHGAP29 AWAT2 BRAF CDIPT
LIPF MOGAT3 SGMS1 GMIP PRKCI STAC3 DGKI PRKCG DGKH PRKD3 PDZD8 CHN1 DGAT2L6 PNLIPRP2 PLCG1 PNLIPRP3 DGKD TRPC6 PLCB2 STAC

Gene set: DG(16:1(9Z)/24:1(15Z)/0:0)
Link: http://www.hmdb.ca/metabolites/HMDB07152
